Organism: Homo sapiens
Source: Harmonizome dataset DISEASES Text-mining Gene-Disease Association Evidence Scores
Set type: disease
Association: gene-disease associations from automated text-mining of biomedical literature
Measurement: association by text-mining

Genes (637):
B2M, IL6, CD34, CD38, CD79A, FGFR3, CD19, MAEA, NCAM1, SDC1, CCND1, STAT3, CRBN, MAFB, DKK1, TNFRSF11B, IL6R, IRF4, MAF, ALB, CSF3, TP53, BCL2L1, AKT1, CKS1B,
CDKN2A, TNFSF11, CASP3, ANXA5, CSF2, TNFSF10, HRAS, MAGEC1, CTRL, IFNA1, IGF1, CCND2, CCL3, CD40, ITGA5, XBP1, HSP90AA1, NSD2, CASP8, CASP9, CXCL12, BCL2L11, BST2, ITGA4, CRP,
VEGFA, INA, BIRC5, CD4, ALPG, ALPP, ALPL, TNFSF13B, XIAP, SLAMF7, IFNA2, SPA17, MTOR, BAX, HDAC9, CD44, BGLAP, TNF, FN1, PARP1, ICAM1, CCND3, IL1B, IGF1R, EPO,
CD27, NFKBIA, JAK2, MUC1, JUN, FGF2, IL2, ACP3, CD33, ABCB1, BCL2, VAPA, IGLV7-43, KLRK1, RB1, HLA-G, MYEOV, BIRC2, HDAC4, SMUG1, PSMB5, ADAMTS2, CDK9, DIABLO, HMMR,
CD5, POLR1G, MYC, CCR1, DAZAP2, HLA-C, JAG2, BCL6, EIF4EBP1, MAGEA3, PRDM1, USP14, TRAF3, CXCR4, CD9, CD40LG, RPS6KB1, IL3, BIRC3, PTHLH, PAX5, MYO1G, PGRMC1, PTH, NRAS,
CCR4, CCR7, CXCL9, OSM, BCL9, VCAM1, CD80, NOTCH1, LYZ, MCL1, KRAS, F8, HLA-A, UCHL5, ITGAL, ERN1, SPP1, CDR1, AGO2, NFKB1, PIM2, ITGB7, NFKB2, PTPN11, FASLG,
MMP9, WWOX, AURKA, SRC, USHBP1, FBXL20, VWF, ZDHHC9, FRZB, CD226, SAMSN1, SOST, B3GAT1, IL4, GPRC5D, TFRC, CD86, SFRP2, RNF167, FXYD5, EIF2AK3, ATF4, MAPK3, FLT1, IKZF1,
GRB2, PPEF1, STAT1, ZHX2, CD22, PSMC1, IL11, BTK, PRF1, IKZF3, TACC1, LTA, JAK1, APAF1, MET, BIK, SP7, CD52, TNFRSF17, ABCC3, ANG, CDKN1A, NR3C1, NOP2, ITGAM,
CDR2, TENT5C, FUT4, CDKN2C, MAPK8, PTPN12, HSPA4, HDAC6, C1orf35, FASTKD4, DTX4, TOGARAM1, PTPRD, TACC3, OAF, PTPN6, PRAME, WNT3A, MGP, PSMA5, PSMB7, MMP2, CD81, CTAG2, CD74,
H3-7, RUNX2, CDKN1B, H3-3A, H3-3B, CALCA, ANGPT2, RELA, F3, GDF15, ANGPT1, CDK6, PAX2, BDNF, CDK4, SLC5A7, AURKB, TNFRSF11A, CHEK1, CHST9, BMP2, UBE3C, IL16, MAP3K20, ZKSCAN3,
TGFB1, ENDOG, GLIPR1L2, CYP2C19, UMOD, MDM2, ABCG2, HPSE, TBX1, CD24, IL1A, GPAT2, FOXP3, LAMP1, GBA1, H2AX, AIFM1, GPATCH4, PDCD5, TNFRSF10B, CCNB1, RAP1A, EIF2S1, IGH, PRKN,
MICA, KDR, SSX1, CD58, FOS, NOG, SSX4, SSX4B, NFATC1, HLA-B, HS2ST1, RESF1, IBSP, FLT3, TLR1, MBOAT2, DDIT3, RAB8B, FGF1, GNGT1, PTEN, CD83, SRGN, PSORS1C2, CCPG1,
PTGS2, HIF1A, SLC7A8, CASP10, THPO, PTK2B, DAP, FAM53B, MED31, IKBKB, IGHV3-9, CA13, PIAS3, BRD4, SLC3A2, BAGE2, ORC4, DEPTOR, TYRO3, COL18A1, TTI1, PTPRC, XPO1, SSX5, HOXB7,
TELO2, MAG, CD47, TRAF6, IGHV4-34, UBA1, TACC2, TF, SLC5A5, DDB1, HAS1, AKAP4, ASF1B, CYP2C8, IVNS1ABP, HP, IL2RA, ATF3, GLIPR1L1, USP47, HPR, ATP8B4, MSH6, CILK1, CD69,
NBEA, SEMG1, SPACA3, DIS3, CDC25A, ZNF292, BCR, IGHV4-39, CD37, IGHV5-51, NRG3, FBXO9, CD200, MAGEA1, BCL10, HBA2, HBA1, MAPK9, ZMAT4, RAD51, TEX14, MYD88, IGHV3-30, PCNA, PLAU,
BCL7C, HAMP, GPR26, YY1, CTLA4, RAB8A, CCR2, UBE2H, NSD3, PLK1, PLD5, ANKHD1, TNFRSF13C, NOL3, EZH2, SFRP1, ULK4, BAG2, SH2D1A, CSGALNACT1, CUL4A, P2RX7, COL21A1, CAMLG, PIDD1,
BACH2, FBXL5, DAPK2, CCR5, DIS3L, TRIM13, CYLC2, CDK1, FTH1, CHL1, FTL, CARS1, RELB, DNMT3B, YBX1, IFNA7, NUF2, CD70, PTPN3, MICB, PSMA7, CASP4, MAP1LC3B, TLR10, KLRC2,
BLNK, SERPINC1, PIGA, CTSK, MTHFR, SAA1, ANXA2R, CD68, IGHV1-2, ADCYAP1, ADA, TNFRSF1A, CT45A1, FGFR1, CSGALNACT2, GZMB, DLL1, DNTT, LCK, TNFRSF13B, OAT, JAG1, ZFAND2A, FGFR2, BTBD2,
DNAJB4, MEGF9, GPSM1, TLR9, WSB2, FGFR4, VPREB3, CYLD, CDKN2B, PVR, USE1, ANP32E, TTR, VCY1B, GBP3, VCY, SLC2A11, IL25, HBEGF, SLC19A1, ICAM3, IL17A, PF4, MIR21, ANXA2,
ZBTB20, JUND, PREB, NUAK1, MVP, TUG1, TOP1, SERPINA6, PRKAR2A, LRP5, F2, AKAP11, ATF6, BECN1, RAG2, REL, CD1D, XCL2, EPOR, SKP1, ZNF287, ST3GAL6, ACVR2A, CST3, PPARG,
CDK2, PPP1R15A, NCR1, SELPLG, GSTT4, GSTT1, AP3D1, TUBA1A, SLC7A5, FOXP1, PPT1, SCARA3, MAPKAPK2, CDAN1, KREMEN2, TNK2, PNMA2, SYNCRIP, RARA, ATG13, COL1A2, INHBE, SKP2, ATM, OSTC,
NAAA, C1QBP, MKNK1, SP1, COPS3, TRAF1, CSF1R, HGFAC, CDC25C, IPO4, BUD23, EIF4E, CXCR3, IRF1, CCDC110, CIITA, IL15, DDX43, CNTN6, RCBTB2, MIRLET7E, CDC20, BTBD3, BNIP3, EGLN1,
IARS1, PSMB2, IL10, LYN, CCL2, CHST8, PCDH10, PPP1R13L, CD79B, TIGAR, CD46, TRAF5, PROM1, ABL1, AICDA, WDHD1, CSN1S1, KITLG, CDK5R2, MGAT3, DSCR8, BAG3, XRCC6, DNMT1, TNFSF8,
SIRT1, EGR1, TUBG1, DDX5, KLHL20, ING4, HDAC1, CMTM5, SEC61A1, S1PR1, TSC22D3, PSME4, NCAPG, ITGB1, IL6ST, HGF, TNFRSF10A, SEZ6L, BRD2, MPIG6B, PSME2, HDAC2, AHSG, RET, CYGB,
CDK19, MAPK14, PSMB3, FAS, WWTR1, KIF21B, FUT8, TMEM11, FCRL5, SEPTIN8, NSMCE2, PXN, ADAMTS9, CASP2, PIM1, CD7, CXCL5, CCN1, ENG, BLOC1S2, WT1, NCR2, IL1RN, COASY, HK2,
CD247, CD200R1, FDFT1, ITGAE, PORCN, CARD17P, VCAN, CFP, AKT2, GUSB, PLG, CFH

Gene list: multiple myeloma
A myeloma that is located_in the plasma cells in bone marrow. (Human Disease Ontology, DOID_9538)
